# tRNA guanylyltransferase activity

Organism: Danio rerio
Source: Gene Ontology annotations
Aspect: molecular function
Evidence codes: IEA electronic annotation

Catalysis of the posttranscriptional addition of a guanyl residue to the 5' end of a tRNA molecule; observed for His tRNAs.

Genes annotated directly (1):
- thg1l (tRNA-histidine guanylyltransferase 1-like): enables, IEA

Identifier: GO:0008193
Parent terms: is a RNA guanylyltransferase activity; is a catalytic activity, acting on a tRNA
